# Renal Artery Obstruction

Organism: Homo sapiens
Source: Harmonizome dataset CTD Gene-Disease Associations
Set type: disease
Association: gene-disease associations by manual literature curation
Measurement: association by literature curation

Genes (13):
FASLG, CAT, EDN1, BAX, CASP3, VEGFA, CCL2, REN, NPPA, MYC, BCL2, TGFB1, SOD2

Link: http://ctdbase.org/detail.go?type=disease&acc=MESH:D012078
